# ABC-type oligopeptide transporter activity

Organism: Candida parapsilosis CDC317
Source: Gene Ontology annotations
Aspect: molecular function
Evidence codes: IEA electronic annotation

Catalysis of the reaction: ATP + H2O + oligopeptide(out) = ADP + phosphate + oligopeptide(in).

Genes annotated directly (1):
- HST6 (ATP-binding cassette alpha-factor transporter): enables, IEA

Identifier: GO:0015421
Synonyms: ABC-type oligopeptide transporter; ATP-dependent oligopeptide transmembrane transporter activity
Parent terms: is a oligopeptide transmembrane transporter activity; is a ABC-type transporter activity
